Organism: Rattus norvegicus
Source: Alliance of Genome Resources disease annotations
Evidence codes: IEA electronic annotation; IEP expression pattern; IMP mutant phenotype

Associated genes (14):
- Map2k3 (mitogen activated protein kinase kinase 3): marker via orthology, IEA based on MAP2K3 (Hsa)
- Met (MET proto-oncogene, receptor tyrosine kinase): marker, IEP PMID:11956651
- Tut4 (terminal uridylyl transferase 4): implicated via orthology, IEA based on TUT4 (Hsa)
- Cdkn1a (cyclin-dependent kinase inhibitor 1A): marker, IEP PMID:23890812
- Apobec1 (apolipoprotein B mRNA editing enzyme catalytic subunit 1): implicated, IMP PMID:9633945
- Hspa4 (heat shock protein family A (Hsp70) member 4): marker, IEP PMID:22213170
- H2ax (H2A.X variant histone): marker, IEP PMID:23474136
- Il10 (interleukin 10): marker, IEP PMID:25168696
- Nqo1 (NAD(P)H quinone dehydrogenase 1): marker, IEP PMID:24418717
- Col1a1 (collagen type I alpha 1 chain): marker, IEP PMID:21295105
- Kmt5c (lysine methyltransferase 5C): marker, IEP PMID:16497704
- Aldob (aldolase, fructose-bisphosphate B): marker, IEP PMID:8264573
- Mthfr (methylenetetrahydrofolate reductase): marker, IEP PMID:22213190
- Ttpa (alpha tocopherol transfer protein): marker, IEP PMID:9178827

Further genes annotated to more specific terms (8):
Ptpn11, Cyp2e1, Hnf1a, A2m, Kras, Hp, Carm1, Tsc2

Disease: liver benign neoplasm
Tumors or cancer of the LIVER.
Identifier: DOID:916
Synonyms: epithelial hepatic and intrahepatic bile duct neoplasm
Parent terms: is a endocrine organ benign neoplasm; is a hepatobiliary benign neoplasm; is a Liver Neoplasms
Child terms with annotated genes: hepatocellular adenoma (7); hepatic angiomyolipoma (1)
